Organism: Drosophila melanogaster
Source: FlyEnrichr library GO Biological Process GeneRIF
Set type: genes linked to the term through PubMed papers that mention both

Genes (11):
ago, Hsf, Vhl, 192347, N, p38b, mir-190, sima, Tip60, Hph, Nmnat

Set: cellular response to hypoxia (GO:0071456)
